# diosmin

Organism: Homo sapiens
Source: DSigDB
Evidence: PubChem bioassay activity

Targets (4):
- AHR (aryl hydrocarbon receptor): AhR Potency (uM) 14.9601 uM; Potency 29.8493 uM
- POLB (DNA polymerase beta): Potency 25.1189 uM
- POLH (DNA polymerase eta): Potency 79.4328 uM
- POLK (DNA polymerase kappa): Potency 18.8876 uM
